Organism: Homo sapiens
Source: miEAA, miRWalk GO mature

microRNAs (65):
- hsa-miR-1-3p
- hsa-miR-106b-5p
- hsa-miR-10b-5p
- hsa-miR-1226-3p
- hsa-miR-124-3p
- hsa-miR-1301-3p
- hsa-miR-130a-3p
- hsa-miR-132-3p
- hsa-miR-135a-5p
- hsa-miR-146b-5p
- hsa-miR-148b-3p
- hsa-miR-149-5p
- hsa-miR-155-5p
- hsa-miR-15b-5p
- hsa-miR-16-5p
- hsa-miR-181a-5p
- hsa-miR-181c-5p
- hsa-miR-181d-5p
- hsa-miR-183-5p
- hsa-miR-185-5p
- hsa-miR-186-5p
- hsa-miR-18a-3p
- hsa-miR-18a-5p
- hsa-miR-192-5p
- hsa-miR-193b-5p
- hsa-miR-195-5p
- hsa-miR-20a-5p
- hsa-miR-21-5p
- hsa-miR-22-3p
- hsa-miR-221-3p
- hsa-miR-222-3p
- hsa-miR-25-3p
- hsa-miR-26b-5p
- hsa-miR-27a-3p
- hsa-miR-28-3p
- hsa-miR-296-3p
- hsa-miR-30c-5p
- hsa-miR-31-3p
- hsa-miR-31-5p
- hsa-miR-320b
- hsa-miR-324-5p
- hsa-miR-330-3p
- hsa-miR-331-3p
- hsa-miR-335-5p
- hsa-miR-340-5p
- hsa-miR-34a-5p
- hsa-miR-375-3p
- hsa-miR-421
- hsa-miR-423-5p
- hsa-miR-424-5p
- hsa-miR-484
- hsa-miR-497-5p
- hsa-miR-500a-5p
- hsa-miR-501-5p
- hsa-miR-569
- hsa-miR-615-3p
- hsa-miR-744-5p
- hsa-miR-760
- hsa-miR-877-5p
- hsa-miR-9-3p
- hsa-miR-9-5p
- hsa-miR-92a-3p
- hsa-miR-92b-3p
- hsa-miR-93-3p
- hsa-miR-93-5p

microRNA set: GO0030218 erythrocyte differentiation
